THAP11
Homo sapiens, miEAA, TransmiR Transcription factors precursor

microRNAs (81):
hsa-mir-4753 hsa-mir-5584 hsa-mir-6793 hsa-mir-7108 hsa-mir-3692 hsa-mir-6884 hsa-mir-1226 hsa-mir-6848 hsa-mir-4743 hsa-mir-6873 hsa-mir-628 hsa-mir-636 hsa-mir-579 hsa-mir-3917 hsa-mir-3652 hsa-mir-505 hsa-mir-128-1 hsa-mir-4748 hsa-mir-4517 hsa-mir-601 hsa-mir-4677 hsa-mir-5706 hsa-mir-6852 hsa-mir-5090 hsa-mir-6847
hsa-mir-1183 hsa-mir-922 hsa-mir-4519 hsa-mir-3654 hsa-mir-6810 hsa-mir-6791 hsa-mir-1914 hsa-mir-22 hsa-mir-2861 hsa-mir-647 hsa-mir-6850 hsa-mir-4663 hsa-mir-7150 hsa-mir-4781 hsa-mir-6834 hsa-mir-937 hsa-mir-4485 hsa-mir-12126 hsa-mir-10398 hsa-mir-4721 hsa-mir-638 hsa-mir-4706 hsa-mir-4467 hsa-mir-10396a hsa-mir-580
hsa-mir-6806 hsa-mir-6758 hsa-mir-7705 hsa-mir-1271 hsa-mir-644a hsa-mir-611 hsa-mir-5587 hsa-mir-3176 hsa-mir-7110 hsa-mir-3139 hsa-mir-548al hsa-mir-32 hsa-mir-3648-2 hsa-mir-6862-2 hsa-mir-4749 hsa-mir-548bb hsa-mir-6862-1 hsa-mir-10395 hsa-mir-6853 hsa-mir-4738 hsa-mir-6889 hsa-mir-3941 hsa-mir-95 hsa-mir-6133 hsa-mir-3960
hsa-mir-103a-1 hsa-mir-935 hsa-mir-6769a hsa-mir-3165 hsa-mir-4744 hsa-mir-4779
